E2f5 (E2F transcription factor 5)
Mus musculus, DoRothEA

Confidence scale: A (highest, curated) to E (lowest, predicted from motifs or co-expression)

Confidence C, positive mode of regulation (13):
- Fancc (Fanconi anemia, complementation group C)
- Jade1 (jade family PHD finger 1)
- Jsrp1 (junctional sarcoplasmic reticulum protein 1)
- Myc (Myc proto-oncogene, bHLH transcription factor)
- Chek2 (checkpoint kinase 2)
- Map3k7 (mitogen-activated protein kinase kinase kinase 7)
- Slc25a37 (solute carrier family 25, member 37)
- Slc22a23 (solute carrier family 22, member 23)
- Ptma (prothymosin alpha)
- Cbx3 (chromobox 3)
- Mcm3 (minichromosome maintenance complex component 3)
- Pim1 (Pim1, proto-oncogene, serine/threonine kinase)
- Dpysl2 (dihydropyrimidinase-like 2)
